# allergic bronchopulmonary aspergillosis

Organism: Mus musculus
Source: Rat Genome Database disease ontology annotations
Evidence codes: IEP expression pattern; IMP mutant phenotype; ISO sequence orthology

An aspergillosis that involves an allergic reaction due to the spores of Aspergillus moulds (A. fumigatus), which colonizes the mucus in the airways causing inflammation. The disease has symptom cough, has symptom wheezing and has symptom fever.

Genes annotated directly (13):
- Ccl17 (C-C motif chemokine ligand 17): ISO PMID:17898016
- Ccr1 (C-C motif chemokine receptor 1): IMP PMID:15951834
- Ccr2 (C-C motif chemokine receptor 2): IMP PMID:10946288
- Cftr (CF transmembrane conductance regulator): ISO PMID:11243954
- H2-Ab1 (histocompatibility 2, class II antigen A, beta 1): susceptibility, ISO PMID:23278646
- H2-Eb1 (histocompatibility 2, class II antigen E beta): susceptibility, ISO PMID:23278646
- Icam1 (intercellular adhesion molecule 1): IEP PMID:7743671
- Ighe (Immunoglobulin heavy constant epsilon): ISO PMID:28695805
- Il1a (interleukin 1 alpha): IEP PMID:8699818
- Mbl2 (mannose-binding lectin (protein C) 2): ISO PMID:11474427 | susceptibility, ISO PMID:16487239
- Tlr9 (toll-like receptor 9): IMP PMID:18936185 | susceptibility, ISO PMID:18275280
- Tnf (tumor necrosis factor): IEP PMID:8699818
- Tnfrsf1a (tumor necrosis factor receptor superfamily, member 1a): susceptibility, ISO PMID:20646338

Identifier: DOID:13166
Synonyms: allergic bronchopulmonary aspergilloses; pulmonary aspergillus disease
Parent terms: is a invasive aspergillosis; is a respiratory allergy
